Compounds and their targets, Probes & Drugs
Organism: Homo sapiens
Each line gives the genes, then the name.

PTPN11 (biochemical pActivity 8.15; cellular pActivity 7.0) -> PD128719
PTPN11 (biochemical pActivity 8.52) -> SHP2 IN-1
PTPN11 (biochemical pActivity 8.82; cellular pActivity 8.16); KCNH2 (biochemical pActivity 5.84); EGFR (biochemical pActivity 8.1) -> RMC-4550
PTPN11 (biochemical pActivity 9.07); KCNH2 (biochemical pActivity 5.36) -> JAB-3312
PTPN11 (cellular pActivity 5.96) -> PD155831
PTPN11 (cellular pActivity 6.02) -> PD155833
PTPN11 (cellular pActivity 6.51) -> PD155834
PTPN11 (cellular pActivity 6.78) -> PD215332
PTPN11 (cellular pActivity 6.8) -> PD215328
PTPN11 (cellular pActivity 6.81) -> PD215330
PTPN11 (cellular pActivity 6.86) -> PD215320
PTPN11 (cellular pActivity 6.88) -> PD215324
PTPN11 (cellular pActivity 6.91) -> PD215322
PTPN11 (cellular pActivity 6.91) -> PD215334
PTPN11 (cellular pActivity 6.92) -> PD215336
PTPN11 (cellular pActivity 6.96) -> PD215342
PTPN11 (cellular pActivity 6.98) -> PD215326
PTPN11 (cellular pActivity 6.98) -> PD215338
PTPN11 (cellular pActivity 7.24) -> PD215340
PTPN11 (cellular pActivity 7.72) -> PD173088
PTPN11 (cellular pActivity 7.85) -> PD173090
PTPN11 (cellular pActivity 8.22) -> ZB-S-29
PTPN11 (cellular pActivity 8.41) -> SHP2-D26
PTPN11 (inhibitor; biochemical pActivity 7.59) -> JAB-3068
PTPN11 (inhibitor; biochemical pActivity 7.88) -> GDC-1971
PTPN11 (inhibitor; biochemical pActivity 7.96; cellular pActivity 7.48; drug target) -> Batoprotafib
PTPN11 (inhibitor; biochemical pActivity 8.86) -> vociprotafib
PTPN13 (cross-linking agent; covalent); BAK1 (cross-linking agent; covalent) -> PD193341
PTPN2 (biochemical pActivity 4.34); PTPN1 (biochemical pActivity 4.45) -> AERUGIDIOL
PTPN2 (biochemical pActivity 4.46); CDC25B (biochemical pActivity 4.63); PTPN1 (biochemical pActivity 5.42) -> Tocopherylquinone
PTPN2 (biochemical pActivity 4.72); PTPN1 (biochemical pActivity 7.54; cellular pActivity 6.04) -> PD005264
PTPN2 (biochemical pActivity 5.03); PTPN1 (biochemical pActivity 6.66) -> JTT-551
PTPN2 (biochemical pActivity 5.89); PTPN1 (biochemical pActivity 5.5); PTPRC (biochemical pActivity 4.58) -> PD006077
PTPN2 (biochemical pActivity 6.15; cellular pActivity 5.03); PTPN1 (biochemical pActivity 5.33); PTPRC (biochemical pActivity 4.23) -> PD006716
PTPN2 (biochemical pActivity 6.62); PTPN1 (biochemical pActivity 6.92) -> PTP1B-IN-3
PTPN2 (biochemical pActivity 8.38); PTPN1 (biochemical pActivity 7.56) -> US9217012, 10
PTPN2 (cellular pActivity 6.24); VHL (cellular pActivity 6.24); PTPN1 (cellular pActivity 5.7) -> PD216496
PTPN2 (cellular pActivity 7.03); VHL (cellular pActivity 7.03); PTPN1 (cellular pActivity 6.85) -> PD216492
PTPN2 (cellular pActivity 7.45) -> PD216524
PTPN2 (cellular pActivity 7.72); PTPN1 (cellular pActivity 7.97) -> PD215833
